Disease: primary ovarian insufficiency 10
Species: Xenopus laevis
Database: Alliance of Genome Resources disease annotations
Description: A primary ovarian insufficiency that is characterized by primary amenorrhea, hypergonadotropic ovarian insufficiency, and genomic instability in somatic cells and that has material basis in homozygous mutation in the MCM8 gene on chromosome 20p.
Identifier: DOID:0080867
Synonyms: MCM8-RELATED CONDITION; POF10; premature ovarian failure 10
Parent terms: is a autosomal recessive disease; is a primary ovarian insufficiency
Evidence codes: IEA electronic annotation

Associated genes (1):
- mcm8.L (minichromosome maintenance 8 homologous recombination repair factor L homeolog): implicated via orthology, IEA based on MCM8 (Hsa)
